Organism: Homo sapiens
Source: GenCC gene-disease validity submissions

Genes (1):
- RNF213 (ring finger protein 213): strong (autosomal dominant, Genomics England PanelApp); strong (autosomal recessive, Genomics England PanelApp); strong (autosomal dominant, Labcorp Genetics (formerly Invitae)) PMID:21048783 PMID:23850618; strong (autosomal recessive, Labcorp Genetics (formerly Invitae)) PMID:21048783 PMID:22377813; 2 more

Disease: Moyamoya disease 2
Identifier: MONDO:0011784
